# regulation of female gonad development

Organism: Homo sapiens
Source: Harmonizome dataset GO Biological Process Annotations
Set type: biological process
Association: gene-biological process associations from curated gene annotations
Measurement: association by literature curation

Any process that modulates the frequency, rate or extent of female gonad development. (Gene Ontology, GO_2000194)

Genes (10):
NUPR1, UMODL1, ZP3, GDF9, RUNX1, GNRH1, RETN, WT1, ZFPM2, NR5A1

Link: http://amigo.geneontology.org/amigo/term/GO:2000194
